Phenotype: hemangioblast cell differentiation
Species: Danio rerio
Database: ZFIN single-gene phenotypes, by affected structure or process
Description: The process in which a relatively unspecialized cell acquires the characteristics of a mature hemangioblast. Hemangioblasts are the proposed common precursor of blood and endothelial lineages.
Identifier: GO:0060217
Parent terms: is a mesodermal cell differentiation; part of primitive hemopoiesis
Aspect: biological process

Genes whose perturbation gives this phenotype (3):
- aggf1 (angiogenic factor with G-patch and FHA domains 1): (process quality) AB + MO1-aggf1 ZDB-PUB-140113-10
- etv5a (ETS variant transcription factor 5a): (disrupted) TU + MO5-etv5a ZDB-PUB-131112-9; (disrupted) TU + MO6-etv5a ZDB-PUB-131112-9; (disrupted) TU + MO5-etv5a + MO5-tp53 ZDB-PUB-131112-9
- osr1 (odd-skipped related transcription factor 1): (disrupted) AB/TU + MO2-osr1 ZDB-PUB-080915-23
